Organism: Homo sapiens
Source: Enrichr library BioPlex 2017
Set type: proteins that physically interact with the named protein or belong to its complex
Resource: http://bioplex.hms.harvard.edu/

Genes (16):
- ALKBH3 (alkB homolog 3, alpha-ketoglutarate dependent dioxygenase)
- ASCC2 (activating signal cointegrator 1 complex subunit 2)
- ASCC3 (activating signal cointegrator 1 complex subunit 3)
- C3 (complement C3)
- CALML5 (calmodulin like 5)
- CPA4 (carboxypeptidase A4)
- FGB (fibrinogen beta chain)
- FGG (fibrinogen gamma chain)
- IGHG1 (immunoglobulin heavy constant gamma 1 (G1m marker))
- IGHG2 (immunoglobulin heavy constant gamma 2 (G2m marker))
- IGKC (immunoglobulin kappa constant)
- IGLL5 (immunoglobulin lambda like polypeptide 5)
- PNMA2 (PNMA family member 2)
- SERPINB3 (serpin family B member 3)
- SERPINB4 (serpin family B member 4)
- TRIP4 (thyroid hormone receptor interactor 4)

Gene list: ASCC1
